Organism: Rattus norvegicus
Source: Rat Genome Database disease ontology annotations
Evidence codes: ISO sequence orthology

Genes annotated directly (1):
- Etv6 (ETS variant transcription factor 6): ISO from CTD PMID:25807284

Disease: Familial Macrocytosis
Identifier: DOID:9001067
Parent terms: is a hematopoietic system disease
